Organism: Mus musculus
Source: Rat Genome Database disease ontology annotations
Evidence codes: IDA direct assay; IEP expression pattern; IMP mutant phenotype

Genes annotated directly (5):
- Il18 (interleukin 18): treatment, IDA PMID:21536791
- Il33 (interleukin 33): IEP PMID:23892028 | treatment, IDA PMID:23892028
- Il17a (interleukin 17A): IMP PMID:24614654
- Ripk3 (receptor-interacting serine-threonine kinase 3): ameliorates, IMP PMID:27524612
- Serpinf1 (serine (or cysteine) peptidase inhibitor, clade F, member 1): severity, IMP PMID:25515118

Further genes annotated to more specific terms (1):
- a (nonagouti)

Disease: Staphylococcal Skin Infections
Infections to the skin caused by bacteria of the genus STAPHYLOCOCCUS.
Identifier: DOID:9005966
Synonyms: Skin Staphylococcal Disease; Skin Staphylococcal Diseases; Skin Staphylococcal Infection
Parent terms: is a Bacterial Skin Diseases; is a Staphylococcal Infections
Child terms with annotated genes: Furunculosis (1)
